Organism: Homo sapiens
Source: miEAA, NPInter mature

microRNAs (1):
hsa-miR-106a-3p

microRNA set: RP11-148B18.3
